# CAOV-4

Organism: Homo sapiens
Source: Harmonizome dataset COSMIC Cell Line Gene Mutation Profiles
Set type: cell line
Association: gene-cell line associations by mutation of gene in cell line
Measurement: gene mutation by data aggregation

disease: adenocarcinoma (ovary primary) (Cell Line Ontology, CLO_0002196)

Genes (278):
EDEM2, OR2V2, GOLGB1, GNE, TRPC4AP, EIF2B4, FRMPD2, OTOS, GRM8, PALLD, AFF3, RNF43, TACC2, ADAMTSL2, VPS13D, TRIOBP, CAPN3, PCLO, CAVIN2, HPR, PSMD2, CSMD2, LONP1, PARD3, CAPN12,
NAMPT, TTC17, FAM90A20, GALNT17, LONP2, GTF2IRD1, ZNF782, AGBL1, PNPLA7, OR8U1, DCDC1, NAALADL1, GGPS1, QPCTL, ZNF638, ERGIC3, TIGD7, FRG2C, ZMYND8, ARHGAP19, SDS, APH1B, WDR70, CD300LD, PRKCQ,
DUSP26, RUNDC3B, SLC9A3, DHX38, LRAT, HLA-C, EFEMP2, KCNB2, CENPT, APPL2, DNAH9, KLHL40, BRWD1, TTC27, TOX3, PHRF1, GNPTAB, PSMD8, SLC22A1, CGNL1, CLDN16, ATP4A, SCN5A, DMWD, AQP2,
NUP188, CCDC40, ZKSCAN5, OBSCN, TTF2, OR8H3, CLASP2, SLC39A12, REG1A, IGSF3, SLBP, ULK1, GINS4, ATF6, ANGPTL1, LCP2, ZNF812P, ENDOD1, GGT1, DDX59, PMEL, NUDT22, ORC4, PODNL1, PPP1R26,
CSMD3, MTOR, PEX11B, CD82, ZNF814, CCDC80, LGALS4, CD109, CDHR5, MEP1A, CILP, PLEKHG3, TOP2A, PIK3C2G, JARID2, COL4A1, FGD6, ECPAS, CPVL, ATAD3B, GMPS, CEP164, CHRNA3, FTO, KLHL5,
VAV1, PELP1, CXCL16, TRANK1, ADCY10, CD7, SNTA1, WDR43, CASKIN2, MUC16, C2CD5, EFCAB8, PTCD3, SETDB2, RNF103, PHACTR4, DDX5, OR51A4, MYH10, KIAA1671, HMCN1, HRH3, CEP162, METAP1, ANKRD12,
INTS9, PRR21, EXOSC3, PRKAA2, UBN1, TIMELESS, CHIT1, F2R, CDC42EP4, ITGAE, OR2T2, MEPE, SH3BP4, ENTREP3, GALNT7, AKAP10, RTN4, SLC30A9, ZNF256, RIPK4, NEURL1, APBB1, CCT3, MYL6B, TRPM8,
MFSD12, MEPCE, TMEM184A, ANKRD27, THAP12, LHX9, HNRNPLL, PRAMEF6, CD81, ZNF804B, EIF4G1, LIFR, PARD3B, RAF1, NAP1L5, ELP4, GAS6, JMJD7-PLA2G4B, FHIP1B, ATRN, NUP93, RIMS4, ITIH4, ZNF257, ZNF334,
TRIP12, NCAM1, GPM6A, TM2D1, NAALADL2, PACSIN2, PFKFB4, PALM2AKAP2, MUC17, PCDHB12, ANKRD18A, PRR19, NYNRIN, CUL1, NLRP5, IGF2R, LY6D, PLA2G4E, MADD, TBC1D2, ELOVL2, ZNF385B, P2RX2, SZT2, KRT73,
MUC4, TSPAN4, THUMPD2, TMPRSS5, TNR, ZNF697, WNT9B, WDR62, CEP104, COL20A1, SSX3, KCNH6, AKR1C3, CPNE8, IFT54, EMILIN3, RBM4B, VANGL1, EXTL1, SAXO6, ZNF280C, TRNT1, GYPC, BTBD7, TP53,
ERC2, ZNF544, TESK1, PCNP, EPB41, MORC3, ALG13, MFGE8, IZUMO1R, PKD2L2, COL22A1, GALNT10, SWT1, RESP18, ITGA8, ZNF664, PGM1, NOX4, KCNK10, KCNQ2, ITPRID1, APLP2, SLC27A6, STK24, WDR17,
WDR7, AIFM3, MED12L
